# PMC2613930__F4

Organism: Homo sapiens
Source: Harmonizome dataset PFOCR Pathway Figure Associations 2023
Set type: pathway

Genes that contain the 100 most differentially methylated CpG sites between normal and lung cancer tissue samples (p-value < 0.005) (Pathway Figure Optical Character Recognition, )

Genes (21):
- CD2 (CD2 molecule)
- CFTR (CF transmembrane conductance regulator)
- CHGA (chromogranin A)
- GALR1 (galanin receptor 1)
- HOXA11 (homeobox A11)
- HTR2A (5-hydroxytryptamine receptor 2A)
- IGF2 (insulin like growth factor 2)
- MAGEA1 (MAGE family member A1)
- MOS (MOS proto-oncogene, serine/threonine kinase)
- MYOD1 (myogenic differentiation 1)
- NEFL (neurofilament light chain)
- NPY (neuropeptide Y)
- NUCLEOLIN (nucleolin multifunctional protein)
- PENK (proenkephalin)
- POMC (proopiomelanocortin)
- PTPN6 (protein tyrosine phosphatase non-receptor type 6)
- SFTPA1 (surfactant protein A1)
- TERT (telomerase reverse transcriptase)
- TNF (tumor necrosis factor)
- TP73 (tumor protein p73)
- WT1 (WT1 transcription factor)

Study: PMC2613930
Link: https://pfocr.wikipathways.org/figures/PMC2613930__F4.html
